Organism: Dictyostelium discoideum
Source: Gene Ontology annotations
Aspect: biological process
Evidence codes: IMP mutant phenotype

Genes annotated directly (1):
- abcB3 (ABC transporter B family protein): acts upstream of or within, IMP PMID:25448698

GO term: cAMP transport
The directed movement of cyclic AMP (cAMP), into, out of or within a cell.
Identifier: GO:0070730
Synonyms: cyclic AMP transport
Parent terms: is a purine ribonucleotide transport; is a adenine nucleotide transport; is a cyclic nucleotide transport
